Dianzani autoimmune lymphoproliferative syndrome
Homo sapiens, Enrichr library Rare Diseases AutoRIF Gene Lists

Set type: genes associated with a disease
Resource: https://amp.pharm.mssm.edu/geneshot/

Genes (9):
- CD4 (CD4 molecule)
- FAS (Fas cell surface death receptor)
- IL17A (interleukin 17A)
- IL17C (interleukin 17C)
- IL17F (interleukin 17F)
- NAV1 (neuron navigator 1)
- SCN1A (sodium voltage-gated channel alpha subunit 1)
- SH2D1A (SH2 domain containing 1A)
- UNC13D (unc-13 homolog D)
